Organism: Homo sapiens
Source: ChEA3, ARCHS4 co-expression library
Content: the 300 genes whose expression follows the factor's most closely across public RNA-seq samples

Co-expressed genes (300):
TRAJ22, TRAJ23, SF3B1, PIM2, SPMIP11, KDM3B, PFN4, PGBD4P2, TRAJ52, SEPTIN7P3, DDX19B, NAA25, TRIM26, JAGN1, PRDM2, ZNF708, ATRX, ATIC, C2CD5, GAB3, OR6R2P, MCM7, LAX1, TGS1, SPATA1,
ZNF101, DOCK10, STARD6, DNAJC14, FBXO8, SLC35F6, ADRB3, TCP11L1, WDR48, AKR1B10P2, PDE6C, PUM2, RBM11, BNIP3P7, TRPV3, STAG3L1, OTUD3, TMEM39B, INTS12, TRAV9-2, TASOR, SYT10, ZC3H11B, EPPIN, NDE1P2,
PLPP6, RGPD6, PSMB8, GPR146, CDY3P, ELOCP33, TATDN3, MBD5, VCPKMT, STAG3L3, PABIR1, SNX29, BBIP1, EVI2B, RPL23AP55, TP53, RALGAPA2, ARSF, TXNIP, ALG10B, EFCAB6, ZNF662, ABCA9, BIN2, TBX4,
ACAP1, EP400P1, RNF157, CCDC177, EPC1, CDR2, KRT18P37, CYTIP, SLC14A2, ZSWIM5, TRIAP1, TPH2, UTP20, IL12RB1, LRRC37B, ZBP1, NIBAN3, L3MBTL1, GCNT4, KIR3DX1, ZNF665, USP24, SIRT7, ARID2, ZNHIT6,
CCDC69, LDHAL6CP, USHBP1, ZC3H12D, CD37, SULT1C5P, BTN3A1, FCRL2, SLC25A45, RGPD5, SIVA1, INTS6L, HINFP, BCL2L14, KLF8, SPRED3, FCMR, TAF11, NLRC3, ENDOV, AHSA2P, RNF125, MDM4, CDC42BPB, CCDC88B,
CLEC2D, SIAH3, SYNC, CDC42SE2, ZNG1A, EIF3LP3, LHFPL5, PNRC1, PGBD1, C5AR2, CABP4, SLC35E2A, EVL, TADA2B, CNR2, TLK2, FCRL5, APOC1P1, ARHGEF1, ARHGDIB, CEMP1, MOGAT3, HSH2D, KIAA0825, RRN3P1,
AP4S1, SHISAL2A, LY9, PSD4, RNF180, TMC8, CCDC122, PTPRC, RCSD1, RRP8, HLA-E, ZBTB37, AKNA, ZDHHC15, SESN1, FCRL1, RASGRP2, GPATCH2L, TCEANC2, FCRL3, OR7D2, TBC1D10C, DAZAP2, ANGEL2, GOLGA2P5,
CNOT2, HDLBP, LAS1L, IKZF1, OLA1P3, ZNF713, CD6, ZNF969P, CXCR4, HBP1, PYHIN1, CD3G, NKTR, PKD1L2, CYTH1, NGLY1, RHOH, CYP27C1, FBXW10, SEPTIN1, LINC01347, B2M, GTF2IRD2, ZNF19, SLFN12L,
BTG1, ZNF793, GSTT4, ADAMTS7P4, KCTD19, PHF11, MORN3, STK4, EIF4G1, RASAL3, IL16, CEP85L, SFI1, NLRP12, FER1L5, CASP2, RAD23B, LIMD2, HELB, CHFR, ARHGAP4, PHB1, HDGF, TLCD2, MKRN9P,
RNF166, TCF23, ARHGAP45, NACC1, VDAC1, KLF2, MAP4K1, ZNF716, CTNNA1, APBB1IP, MINAR2, NUGGC, STPG1, NME2, TSC22D3, IL4R, TTLL3, TSLIG3C, NFE2L1, RHOC, SLC24A4, CARD8, MED30, COX18, IL12B,
BLK, ADGRD2, ICOS, CLK1, XAF1, VN1R1, RASGRP4, TRABD2A, RSRP1, METTL25, AKAP17A, NAIP, STAMBPL1, ZNF789, CASP8, DOCK8, CLEC17A, HMGN1P10, SPATA6L, ZNF891, GMFG, PCDHA4, ZNF850, HEXD, SH2D6,
PPP1R14B, RPS7P3, ITGB5, FYRD1, ZAP70, HAUS3, SRSF5, CD40LG, DENND1C, TRBC2, ZNF333, TIGD1, RPL3, MAP3K1, HYKK, FAM227A, LRRC59, PKM, CRLF3, SNX29P2, NRDE2, TRIM73, ZNF814, FTOP1, BCAR1

Transcription factor: ZNF266 (zinc finger protein 266)
